intercellular junction variant
Caenorhabditis elegans, WormBase phenotype annotations

Animals exhibit variations in the specialized region of connection between two cells compared to control.

Identifier: WBPhenotype:0001658
Parent terms: is a cell junction variant
Child terms with annotated genes: adherens junction variant (13); tight junction defective (1); gap junction plaque morphology abnormal (5)

Genes whose perturbation gives this phenotype (6):
- let-4 (Leucine-rich repeat-containing protein let-4): (allele) WBPaper00040698
- inx-19 (Innexin-19): (allele) WBPaper00029404
- nlr-1 (Neurexin like receptor 1): (RNAi) WBPaper00060680
- ulp-2 (Ubiquitin-like protease 2;Ubiquitin-like protease family profile domain-containing protein): (RNAi) WBPaper00048594
- unc-94 (Tropomodulin): (RNAi) WBPaper00041277
- bltp-3B (Chorein N-terminal domain-containing protein): (allele) WBPaper00040698

Further genes annotated to more specific terms (16):
dlg-1, gex-3, hmp-1, hmp-2, hmr-1, let-413, let-502, lin-12, linc-109, T23G4.128, tlp-1, unc-33, unc-44, wts-1, wve-1, zen-4
